Organism: Mus musculus (genes given as human orthologs)
Source: Harmonizome dataset Allen Brain Atlas Adult Mouse Brain Tissue Gene Expression Profiles
Set type: tissue
Association: gene-tissue associations by differential expression of gene across tissues
Measurement: gene expression by in situ hybridization

High expression (1304):
LY75 HES2 CCDC47 BACE2 MRPL10 ATP6V0B PGP SCAMP3 EIF5 LMLN FANCA ATG14 ZBTB40 HS6ST1 IRF9 E4F1 LIPE AAAS LTO1 HMGA1 SLC12A8 VNN1 MAP4K4 ARHGEF10L LIPT2
SEMA4A STXBP1 KCNA7 TCP11L1 RFT1 FGF20 PRPF8 CDC42BPB NRF1 CTH SLC38A2 DNMT3A IKZF1 RTN2 DOP1B OTOG MRPL19 STIL CSDE1 GLT1D1 NME2 KLHDC2 DIP2B LSP1 PKD1L3
COPG2 NAPG C5orf63 KBTBD3 TMT1A SLX4 TFRC DYNLT2B HSCB BRDT SLC25A3 CDC5L OPTN MYPOP PSMC6 RERE C16orf90 SLC35B4 MMP19 AQP9 LOC101928991 SLC4A8 KLRG2 MIMS1 TAS2R46
MAP1A GPHN PYGO2 PEBP4 PIH1D1 KATNBL1 GAS1 CYP26B1 ASPN ZBTB7A CD46 MYB MEN1 CCDC43 HECTD2 PINX1 TINAG ATP5F1C ITPR3 BCL2L12 COPS6 TMEM140 SLC4A3 PPP2R3C RARA
ADCY3 TMC4 ZNF513 B4GALNT2 PEX11B LRRN4 TADA3 EPS8L3 PSMD6 CNIH1 TEK GJA3 TAS2R1 CRAT KCNA10 ATP5F1A YWHAZ AZIN2 DENR KLC2 ATP6V1E1 CAPN3 SLC38A12 ZNF707 SLC12A7
SPRYD3 SH3BP5L TPRKB ABCD4 LAMP1 OLFM4 C10orf71 TMEM43 HLCS SEMA4C PLG SRARP NFAM1 CLHC1 TBC1D23 ADCY7 TLR5 LYNX1 MPP1 CENPP CXCR2 MRPL22 BRAT1 TNFRSF11B PTPN18
CRADD MYC OSCP1 WDR74 ETV3 ODF2L CTSW ATP2C2 LIN54 SLC35H1 PSMD11 MRPS2 EEF2 PRSS45P TULP4 CEP57 SNAP91 GABARAP IL21 BPIFA3 PRSS56 TSC22D4 CFAP298 LRRC34 SLC22A15
PHKG1 NFX1 WNT1 NKIRAS2 ZNF502 VSNL1 DDR1 STAT2 CYBC1 SNF8 LETMD1 MIF PARP1 APOL6 TMEM50B RAN ATP9B ME3 FECH ZNF24 RHOV AARS1 TBC1D9B ASAH1 SCARB1
TMED4 KCNA2 EFTUD2 MRFAP1 PRLHR COL2A1 FBXO27 PRKN PPIA ARL4C ANKRD33 FAM170B PLCD1 SLC39A6 PIKFYVE SZT2 RXFP4 PRRX2 S100A16 DEPDC7 TFAP2D KPNA1 VEGFB SLC28A1 CCDC185
BPNT2 SDHD CCDC110 CRISPLD2 TMEM114 DHRS13 HS3ST1 PPIP5K2 CCT8 RSRC1 LZIC ZBTB18 C21orf91 PDPN TEAD1 UNC93A TTC9 PIGX SIAH2 KCNIP1 ACAD9 KLHL12 KANK1 SLC35A5 ZW10
MLXIPL PRSS42P SLU7 RIN2 HERC6 FOXD2 TARS1 INSL5 MSH6 NUCB1 ST3GAL3 SLC38A1 TAAR2 IHO1 CALU SIGLEC9 TMUB2 YRDC APAF1 VCP DMAC2L JAML DAP3 GPCPD1 C3
ERAS ATRX AANAT KIFC2 HELZ MTHFD2 SPOCK2 CDH7 ZBTB1 SRPRB NPDC1 KLF7 CANT1 ARID3A OSGEPL1 SCYL3 PLK1 PTRHD1 TCIM MRPS12 HECTD1 DTX3 F11 STAT1 APP
WNT8B MTMR3 PCDHA12 KRT35 CCDC83 PRELID3A SLC11A2 HARS1 ZNF358 ADD2 SLC27A2 BSND CEP164 EXO5 SPATA20 PAIP2 ABCF2 CLCN3 NTF4 MROH6 E2F6 GMFB PAPLN WNT2B LARP6
SLC27A4 TAF13 WDR31 KDM5D RPL13A SIPA1L2 EFNA3 TCFL5 ARMCX5 TAT PSMD4 TGFB3 HYPK JUN GDI2 SLC39A9 HDLBP ESF1 TMEM62 AIFM2 FTO TROAP JUNB IRX2 SPRR1A
EHMT1 LRRIQ4 GPBP1L1 DMP1 CER1 METTL14 AHSG TRMT11 SNX19 ZNF251 VRTN PADI2 BMPR1B CNDP1 CMPK2 MTOR ETAA1 SPRR3 H3C8 MRPL39 FES PWWP3B CCNE2 LOC101928220 CTLA4
ZNF275 TMEM250 LCMT2 NDUFAF5 CR1L SURF1 SIT1 FKTN DTL RAD1 RASEF BRI3 ADM MRPS35 MLLT11 GPX5 DPYSL2 IRAK1 PDK3 SLC9A8 CALCB PREP COQ3 SELENOV GREB1L
SLIRP CASP8 NEB WNT10B WDR81 HGH1 KRT23 ACTN2 DMBX1 NAXE TTC29 FJX1 HEMK2 PLA2G4D MPHOSPH8 CCER1 GLB1L3 CLN8 CLINT1 ADCYAP1R1 C2CD2 NUDT15 BRD8 DUT RIC8A
EIF3D TPD52L2 TREX1 UBE2Q2 BBC3 DNMT3B ERCC8 ELAC2 RND2 PAX9 TMEM139 PAX4 DOK4 BPNT1 COX4I1 PLEKHB2 GEMIN5 KIAA2013 ST8SIA4 SMIM20 SYT13 YARS1 ELOVL6 THY1 MRAP2
HOXB6 TMCC2 DLX5 PRDX5 ABCC2 CTF1 MED8 PBRM1 ACOX2 VIP SMURF1 CSK PRSS21 FIMP1 CKAP2L KDM2B BABAM2 FAM221A GBA1 FAM170A UTF1 ATF3 APLNR USP15 P2RY10
S100A4 HMX3 MYO1F BMP5 KANSL2 ESS2 NDUFS8 MLXIP SNRPB2 BEAN1 PFN2 AGBL1 SLC5A1 CASP8AP2 TMEM97 CARHSP1 NIPA2 TGFBR2 MOS TANGO6 FNBP1 CDC50A CLCN2 SULT4A1 PLA2G10
CDR2 REC8 LOC100505478 SYNRG CRPPA PTPRT USP25 TLR7 SNURF KPNB1 SCNM1 ZBTB21 COXFA4 NEK6 PREB YWHAH SHH FGF19 AIF1 ERMARD NIT1 HSF5 KCP RBBP5 MED24
SPATA3 OR52L1 BTF3L4 PPARG CPN1 RND1 CRLF2 CMAS G2E3 JAM2 RBM38 ZBTB24 JUND MIA2 EFR3B SLC9A6 G0S2 EPB41L1 MMP15 CPN2 HDHD3 CLSPN VCPIP1 GPER1 VDR
CENPF B4GALT6 ZNRD2 PALB2 TTC1 DIP2A UGP2 CXCL16 UBA3 TEX55 ETNK1 FRMPD1 ZNF408 MGME1 ADAMTS14 VTA1 RPS16 ULK1 EAF1 OOSP2 SIGMAR1 SLC16A6 GAB1 IQSEC1 UROD
ATP6V1H RIN3 HPN CIMAP1A USP14 RCC1L ASB11 TBX10 USP5 DDI2 EVX1 RCL1 MTBP SEPTIN14 MGMT SLC5A6 TRAF7 COMMD9 TIE1 FCAMR MAP3K20 ZNF48 MMEL1 CCP110 CMTM3
RNF168 TIMM22 ANLN RAB11FIP5 APC2 PCYT1B MARCHF10 DNAI7 EIF5B PEX11A MMRN2 MSH5 TMED5 OAS1 SNAI3 C16orf86 BDP1 SNAPIN SDR16C5 PRDM2 GPX7 NPVF CDK5RAP1 ADGRF1 RARRES1
STAT3 UVRAG ZBTB35 BPIFB1 WDR70 KLHL24 RAP1GDS1 SCAND1 TLR1 NFE2L2 APBB1 SUMO1 EPGN LRRC8C KLHL15 SRGAP3 METTL24 STK11 STX19 SUPT3H DENND2C SLC2A3 TTLL12 PIGK NEK9
AIRE FAM151B TMEM59L BHMT2 AKTIP TNFRSF21 BBS7 PHKG2 SNPH TMF1 PMP22 TRIM25 IKBKB CEACAM20 CNTN2 SLC25A5 GGT6 GPR108 GATM ACRBP PTDSS1 ATG4B HMGXB3 TRMT10A SOD1
HSF4 SPATA7 C6orf118 CDS2 ABHD14A HINT3 MBD3L1 GOT1 UIMC1 GALNT1 DMWD BORCS8 FOLR2 UBXN11 PTGDR2 CLDN11 PSMB7 HLX KLK6 DRAXIN RUSF1 RWDD3 SEC31A IL21R SLC38A4
TYW2 RAD17 TFAP2A BRSK1 SGCG SAMHD1 SEC16B DEXI NRCAM ARHGAP44 TBX21 C12orf71 ENTR1 REEP5 ZSWIM9 FRMD4B SHQ1 IFT54 PPP2R2C PDGFD HORMAD1 KAT5 MATCAP2 RTL8C HOXC4
ADRM1 UBE2O CREB3L1 CHM ZNF319 KCNJ8 KXD1 RNASEH2B LMOD3 BCL7B GPRIN2 TTC34 SPDYA R3HDML AKT1S1 REG3G MEA1 RER1 FAM168B MRE11 KCNA1 RGSL1 NR1H3 NUS1 BRICD5
CEP162 CEP170B CD80 ERVFRD-1 INSIG1 COPS5 BECN1 DENND5A MOG SFRP2 ANO9 MSX2 MRPL51 PLBD2 DPP9 RRP12 MOB4 HDDC3 EIF2S2 MMAA GATA6 FOXI2 NDUFAF2 MC3R ATXN7L3
CBX2 TLE6 MED18 HMGCLL1 FAM216B ENOX2 LOC100132146 KCNA3 CCNA1 SLC7A1 TLR2 RTL8B SNAPC4 FZD8 TAF1D SPESP1 MOSPD3 MATN3 EEA1 ZMPSTE24 ADCY10 GTF2H4 MBD3 C1QL4 TGM5
ANKRD61 DDIT4 MRPL4 TESK1 MBP ZFP41 ASB5 ABCA7 WNT8A MR1 PSKH1 C2CD3 MCPH1 LGALS1 FAM174A DHX37 TSLIG1 GALNT15 SH2D1B ABTB2 RASSF7 SEC24A CBY2 LRRC49 PIRT
TCEAL6 TCF19 TAF1B APOA5 FKBP14 STX11 LAMTOR2 NOD2 DND1 PPM1K ETV6 SLC28A2 CCDC174 TSHB CASKIN2 NAALADL1 FUT4 CENPL EMILIN2 TTC39B BTC LPCAT4 RUBCNL MDK SDR39U1
NFATC2IP GATAD1 TCEANC2 UNC119 DESI2 ABHD11 CPTP WWTR1 HECW1 VPS35L MS4A6A SMIM23 NDUFV2 TOP2A DLX3 NSG1 SFRP1 DDAH2 STAB2 RGS19 WEE2 ZNF326 GFI1B GNG3 RBP2
PFKFB1 LIMS1 ZFTRAF1 IL15RA CYP4A11 CLEC14A MIP UTP14A PLAAT3 NFIC NOL3 SETBP1 GPR157 JAG2 TFEC ZNF750 SLC41A1 KIN PRR14L FAM90A1 SRXN1 TUBB4A STARD9 PLD1 EIF3F
CADPS MCTS1 SCG3 TGIF2LX MOB3B RANBP1 DPM3 GALNT12 UQCRHL HACD1 FXR1 SACK1H HAO1 SLC22A23 CDCA4 LMX1A TUBB1 SLC18A3 THAP1 GPATCH2L BIN3 RNF223 ANO10 MEPE IL12RB1
SIX1 B3GALT5 AOX1 GNAS NFXL1 TMPRSS5 CYP2E1 BORA GPN3 PTK7 NRG4 LILRB3 SFR1 CMTM2 PKIG GGN TTC39A NUAK1 CCKAR LCN10 CAMSAP3 PLD5 ADORA3 MCM6 NFKBIE
LCP2 HOXA9 CFAP221 NCCRP1 STX12 SLC3A2 FAM209B CAPNS1 FXYD3 TAF12 KIF13A LRP3 NDUFAF1 GPAT4 TULP1 TBX15 STN1 GLYAT POLR3A AGTR1 BCAN KMT5A MBD4 SRP54 SLC16A10
WARS1 COL11A1 IPO4 SLC25A12 SH2D4B GSDMD SLC39A14 RBM11 PTPN22 METTL26 LRRC52 PHOSPHO1 SAXO1 YWHAB BMPR2 TAP1 NOL7 PRKAA1 HADHA MTF1 ITGAX FGB A4GALT PAPOLA RWDD4
KAT8 WDR5B TCAF2 NR4A2 ARHGEF10 PLK3 ITFG2 FASTKD2 LAMA1 RACK1 TMCO5A BACH2 SLC6A16 DKK4 FAM120B PELO KCTD15 MYORG MCM3AP SLC6A14 AKNA MCM5 SAMD10 FEZ1 NACC1
SLC10A5 DNLZ GYG1 MAD1L1 ENTREP1 HMGCS2 HSPB6 THADA HSP90AB1 ZNF786 LY6G6C AGAP1 CYP1B1 SRP72 PPP2R1B COLEC12 TRPV1 ANKRD46 ATP6AP1 BRCA2 HELT HDAC2 HDAC3 ACYP2 IDNK
UCK1 SASS6 ADCY9 MGAM RNF208 EVA1A RIPPLY3 TMEM209 STMN3 PLAA KIF26B TYW3 HUS1 DTX1 NAE1 PDLIM2 ABT1 SMIM12 WASHC1 BTD PRR32 MTMR4 LRRC15 TLR8 ABHD10
MAP4K5 UROS CAVIN2 NR1D1 EIF4EBP3 STARD4 BRWD1 MPO PPP1R14D TGFB1I1 DCN LIN9 KRT12 GJB1 CNGB3 DPF2 GPX2 TMEM238 UBD GRIPAP1 TJP3 HOXC6 SCNN1G PRDM10 SEPHS1
OR56A4 TPI1 GNE TSPAN17 BMAL2 REM1 ZNF174 TLCD3A CDKL4 PRPSAP2 TAS2R38 RHBDF1 RGR AHNAK2 FNDC4 ANKLE1 ADHFE1 IL10RA NAIF1 SETD5 SOX10 IL20RA TTLL10 PATL2 VEPH1
NMRAL1 CXCL3 FRS3 DMRTA1 RSAD2 ELF4 NOC3L CCDC66 FBXL5 ZNF592 PANK4 KLC1 ADSS2 TSC22D1 DENND3 MAEA CBX8 C1orf53 TEX28 ROMO1 EDEM1 PNLIPRP1 UBE2G2 NUFIP1 VANGL2
TM6SF1 RAI1 OLIG3 ABCB8 WWC2 PRDM5 DBT HERC4 FOXI1 RBFA QKI DSTYK YJU2B OAZ2 GLRX3 PSIP1 C8orf33 LMF1 TASL MRPL32 TBC1D5 TRIOBP KLHL25 SPNS3 ANGPTL6
BPIFA1 TRIM56 KAZALD1 CCNT2 PLXNB3 RPS6KA6 ATP5MC1 TRAPPC1 OR8H1 PI15 ALDH1L1 ASB2 PRAM1 KMT2A FOSL1 SLC7A13 KHSRP MYBBP1A PTPN9 MOAP1 AEN LMO2 ATOSB THOP1 JSRP1
PRPH2 MORC3 HOXC11 ALG5 ITPRIPL1 TXNDC8 CMTM4 PPP6R3 STRC PPM1G C2orf42 ZMIZ1 COIL LSAMP ZNF579 AWAT1 MPZL3 ZBP1 TIMM23 TMEM160 YIPF6 MYOT SLC20A1 BICDL1 MDGA1
SPACA4 BMAL1 KIRREL2 GPSM3 SHROOM4 C1QBP DBNL PTPRU GIN1 KLHL14 UBALD1 DNAJB12 SEZ6L2 DRC10 PAK2 RGS6 RAMP2 PGF CRYAB GNAT3 WFIKKN1 LDLR KAT7 PCDHGB1 SLC35B2
DCAF8 SPARCL1 OARD1 PPP1R7 VSIG10L UFC1 FASN FBXW2 MBNL3 CARMIL2 CPAP PFN1 NUDT18 KRT32 BEX3 DNAJC5G AUH HES7 RCBTB2 UPF3A RBM19 KCNC3 LANCL1 HSPB1 HCN3
SLC23A3 ERI2 GREB1 MSL1 DPYD CPLX1 RPS11 PRKD2 IFT70B ATP8B2 GFUS VPS41 CDCP2 BEND3 WDR89 PROX2 RNF34 SEC23IP FADS3 DOCK8 KRT4 AMFR NPC1L1 SERPINA3 SLC7A6
OLFM2 COL20A1 TSSC4 FNDC11

Low expression (310):
GLG1, MB21D2, H2BC17, CDC42SE1, NAGPA, KDM3A, MTO1, KRT5, ARHGEF5, RNASE1, SYT17, INHA, SMARCD1, RBM45, GNL2, GIMAP6, SRSF10, KLHL28, LPL, FAM220A, BTBD6, COMMD3, TRAM1L1, RPL22, EFNA1,
TRIM6, MED29, LRPAP1, VPS45, SDHAF2, DERL2, SLITRK5, NOP2, MTARC1, ERLEC1, SPATS2, FKBP1A, ABRAXAS1, ITPRIPL2, MED25, ST14, SLC35G6, HOOK1, SETD3, ARSB, KLK10, SPIRE1, TTC23L, ACAD8, JPH2,
AGXT, RNF141, KCTD11, CHD3, SLC25A23, PPP6R1, SDHC, MAK16, DHRS7B, SSC5D, EPB41L2, LRP1, STAT6, C7, H2AC25, MYADML2, CTU1, ATAD1, HM13, EPHA10, GDPD4, VPS8, RRP7A, ADIPOQ, INO80,
NME7, GAMT, WDR83, TAB3, MACROH2A1, ATF7IP, SUSD1, MOXD1, ARMCX6, MAU2, CNOT7, RIMBP2, SHTN1, PDS5B, EXOSC10, ATN1, CES3, CLPS, MAST3, ZNF250, GPX8, VAMP7, CBX7, USP4, LZTR1,
CHRAC1, PSMD14, MTA1, ATG13, MIF4GD, FLCN, WHR1, TRIM45, PPAT, LRP6, CD37, ST18, PRRT4, TOGARAM2, CXCL12, METTL16, ADGRA2, ZNF706, SMAP1, APH1B, CCDC89, TMEM132A, RGS12, PCDHGA8, IGFBP4,
MICOS13, SSRP1, ELMO2, NUP107, NDUFAF3, ALAS1, DDO, DDX41, AGPAT5, LDB2, GRIN2C, TMEM47, RAC1, SACK1C, NOS2, SPTLC1, LTBP4, TSNAX, ESAM, TACC3, EFHB, PUM2, GRK6, FLAD1, SUMO2,
NPEPPS, SULF2, SNRNP70, ARID4A, CABP5, APOH, MMS19, PABPN1, PLEKHG6, EXT2, RPE, KCTD12, MEGF6, EP400, EDNRA, ZFAND6, HNRNPL, DCLRE1A, CNOT9, AKAP1, BCL7A, DNAJC4, PDE4DIP, C3orf70, CILK1,
PRPF6, RBM10, PSD3, CHPF2, SPATA2, MAFF, ST8SIA6, PCNX1, JAZF1, PPIL4, BPIFB4, EMX2, SYDE2, CDC23, RSPH14, NUDT3, KDELR1, SLC46A3, TEX56P, LUC7L3, ARIH2, TMEM164, ANAPC5, ZNF644, EEF1G,
PRDM16, LGR6, PPARGC1A, SLC26A11, RPP25L, CNFN, MTMR1, METTL25B, ADCY8, APPL2, CTSF, VPS53, SLC16A13, RNASE11, PXDN, CDK17, F3, IQCE, TMEM222, KCNN4, PDZRN4, SYBU, NAGLU, REEP3, B3GAT1,
P4HB, NR4A3, ROM1, PCDHGB3, PLAGL1, NAB1, SPEF1, MFAP3, CLDN19, MXD4, HNRNPDL, SLMAP, MAF1, ARG2, ANKRD42, PCED1B, PIK3R1, COMMD7, CAVIN3, RBM17, SETX, ALDH6A1, SH3RF2, MAT2B, SFSWAP,
ASGR2, CDK5R2, CPOX, BAZ1B, CLTRN, AVEN, PPP1R26, TM4SF5, IL38, SIX3, UBL7, RTN4, SORCS3, CSF3R, H2BC4, ALDH4A1, DSN1, ABCA8, REEP2, FUBP1, NGF, ZNF365, KCNJ9, ATP6V1F, NHLH2,
EFNB1, HACL2, OLFML3, C1orf54, CDT1, PCDHGC3, ACADVL, CCDC125, HCFC2, GPC3, BBS9, RPS3, PPA2, ACKR5, SLC6A3, PSD2, RAPH1, ANKRD23, TYROBP, ATP6V0D1, ALCAM, ARK2N, H4C16, ORMDL3, TMEM100,
CLP1, PLEKHG5, BLNK, NWD1, ZFP57, FAM20B, USP24, HNRNPLL, CLCA1, SDC2

Gene list: intermediate stratum of r10BL
